Organism: Homo sapiens
Source: Rat Genome Database disease ontology annotations
Evidence codes: IAGP association of genotype and phenotype; ISS sequence or structural similarity

Genes annotated directly (2):
- COL4A1 (collagen type IV alpha 1 chain): IAGP from ClinVar; IAGP from OMIM; IAGP from ClinVar PMID:15905400; 18 more
- KAT6B (lysine acetyltransferase 6B): IAGP from ClinVar PMID:25741868

Disease: brain small vessel disease 1
A brain small vessel disease that is characterized by fragile small blood vessels in the brain, leukoencephalopathy, increased risk of stroke, seizure and migraine and in some cases Axenfeld-Riegar anomaly that has material basis in autosomal dominant inheritance of heterozygous mutation in the collagen type IV alpha 1 chain gene (COL4A1) on chromosome 13q34.
Identifier: DOID:0090125
Synonyms: autosomal dominant retinal arteriolar tortuosity, infantile hemiparesis, and leukencephalopathy; brain small vessel disease 1 with or without ocular anomalies; brain small vessel disease with Axenfeld-Riegar anomaly; brain small vessel disease with Axenfeld-Rieger anomaly; brain small vessel disease with hemorrhage; brain small vessel disease with or without ocular anomalies
Parent terms: is a autosomal dominant disease; is a brain small vessel disease; is a Retinal Hemorrhage; is a Leukoencephalopathies
